Curated Gene Ontology annotations of one organism
Evidence codes: ISS sequence or structural similarity

response to progesterone (biological process, GO:0032570)
- Q4VTT8 (Zona pellucida sperm-binding protein 3): involved in, ISS

response to testosterone (biological process, GO:0033574)
- Q4VTT8: involved in, ISS

apical part of cell (cellular component, GO:0045177)
- Q4VTT8: located in, ISS (part of granulosa cell)

extracellular region (cellular component, GO:0005576)
- Q4VTT8: located in, ISS

Organism: Centrocercus urophasianus
